Disease: Klippel-Feil syndrome 2
Species: Rattus norvegicus
Database: Alliance of Genome Resources disease annotations
Description: A Klippel-Feil syndrome that has material basis in homozygous mutation in the MEOX1 gene on chromosome 17q21.
Identifier: DOID:0080590
Synonyms: KFS2; Klippel-Feil syndrome 2, autosomal recessive; MEOX1-RELATED CONDITION
Parent terms: is a autosomal recessive disease; is a Klippel-Feil syndrome
Evidence codes: IEA electronic annotation

Associated genes (1):
- Meox1 (mesenchyme homeobox 1): implicated via orthology, IEA based on MEOX1 (Hsa)
